endoplasmic reticulum localization (GO:0051643)
Drosophila melanogaster, FlyEnrichr library GO Biological Process GeneRIF

Set type: genes linked to the term through PubMed papers that mention both

Genes (13):
192347, Arf1, Arl1, crb, CycA, garz, Ire1, Miro, ninaE, par-1, polo, Prx4, Spase12
